# PMC5109294-celldisc201641-s4.xls-Up 1 5XP 0 05-ID

Organism: Homo sapiens
Source: Enrichr library Rummagene signatures
Set type: gene sets mined from supplementary tables of open-access papers
Resource: https://rummagene.com/

Labelled up (132):
- PLSCR1 (phospholipid scramblase 1)
- PRSS2 (serine protease 2)
- GSTA3 (glutathione S-transferase alpha 3)
- FST (follistatin)
- KCNS2 (potassium voltage-gated channel modifier subfamily S member 2)
- EMX2 (empty spiracles homeobox 2)
- TIMP3 (TIMP metallopeptidase inhibitor 3)
- BOC (BOC cell adhesion associated, oncogene regulated)
- EML5 (EMAP like 5)
- SLC22A13 (solute carrier family 22 member 13)
- UGT2B7 (UDP glucuronosyltransferase family 2 member B7)
- UGT2B15 (UDP glucuronosyltransferase family 2 member B15)
- CDH23 (cadherin related 23)
- GPNMB (glycoprotein nmb)
- NPC1 (NPC intracellular cholesterol transporter 1)
- LRRC31 (leucine rich repeat containing 31)
- FXYD6 (FXYD domain containing ion transport regulator 6)
- GSTA1 (glutathione S-transferase alpha 1)
- LFNG (LFNG O-fucosylpeptide 3-beta-N-acetylglucosaminyltransferase)
- ADGRF3 (adhesion G protein-coupled receptor F3)
- BARX2 (BARX homeobox 2)
- PRSS1 (serine protease 1)
- SCUBE2 (signal peptide, CUB domain and EGF like domain containing 2)
- CERK (ceramide kinase)
- EML6 (EMAP like 6)
- FAM13A (family with sequence similarity 13 member A)
- CHST2 (carbohydrate sulfotransferase 2)
- EIF1B (eukaryotic translation initiation factor 1B)
- PDE6A (phosphodiesterase 6A)
- ATAD3A (ATPase family AAA domain containing 3A)
- RHOBTB3 (Rho related BTB domain containing 3)
- MUC15 (mucin 15, cell surface associated)
- TBPL1 (TATA-box binding protein like 1)
- NLRC5 (NLR family CARD domain containing 5)
- UGT2B17 (UDP glucuronosyltransferase family 2 member B17)
- ATAD3C (ATPase family AAA domain containing 3C)
- CARTPT (CART prepropeptide)
- TRAF5 (TNF receptor associated factor 5)
- UGT2B11 (UDP glucuronosyltransferase family 2 member B11)
- TOX3 (TOX high mobility group box family member 3)
- CCL20 (C-C motif chemokine ligand 20)
- CA11 (carbonic anhydrase 11 (inactive))
- VWA5B2 (von Willebrand factor A domain containing 5B2)
- SCNN1B (sodium channel epithelial 1 subunit beta)
- LTBP1 (latent transforming growth factor beta binding protein 1)
- IL12A (interleukin 12A)
- MPP4 (MAGUK p55 scaffold protein 4)
- NANOG (Nanog homeobox)
- NKX2-1 (NK2 homeobox 1)
- MAMLD1 (mastermind like domain containing 1)
- FXYD6P3 (FXYD domain containing ion transport regulator 6 pseudogene 3)
- ICA1L (islet cell autoantigen 1 like)
- VTCN1 (V-set domain containing T cell activation inhibitor 1)
- ATP13A4 (ATPase 13A4)
- S1PR3 (sphingosine-1-phosphate receptor 3)
- ST6GALNAC4 (ST6 N-acetylgalactosaminide alpha-2,6-sialyltransferase 4)
- KRT75 (keratin 75)
- AGMAT (agmatinase (putative))
- PTPRH (protein tyrosine phosphatase receptor type H)
- UGT2B10 (UDP glucuronosyltransferase family 2 member B10)
- GSTA2 (glutathione S-transferase alpha 2)
- HEG1 (heart development protein with EGF like domains 1)
- NKAIN3 (sodium/potassium transporting ATPase interacting 3)
- GAP43 (growth associated protein 43)
- GCNT3 (glucosaminyl (N-acetyl) transferase 3, mucin type)
- TNFAIP2 (TNF alpha induced protein 2)
- ATAD3B (ATPase family AAA domain containing 3B)
- SOX7 (SRY-box transcription factor 7)
- NANOGP8 (Nanog homeobox retrogene P8)
- ANKRD29 (ankyrin repeat domain 29)
- UTS2 (urotensin 2)
- SEMA3A (semaphorin 3A)
- NTRK2 (neurotrophic receptor tyrosine kinase 2)
- FSCN2 (fascin actin-bundling protein 2, retinal)
- LIPF (lipase F, gastric type)
- ADGRA2 (adhesion G protein-coupled receptor A2)
- DNAJC5B (DnaJ heat shock protein family (Hsp40) member C5 beta)
- PLCH1 (phospholipase C eta 1)
- VGLL4 (vestigial like family member 4)
- PILRB (paired immunoglobin like type 2 receptor beta)
- PIP5K1B (phosphatidylinositol-4-phosphate 5-kinase type 1 beta)
- GSTA5 (glutathione S-transferase alpha 5)
- GRHL1 (grainyhead like transcription factor 1)
- NEDD9 (neural precursor cell expressed, developmentally down-regulated 9)
- UGT2B4 (UDP glucuronosyltransferase family 2 member B4)
- DNAAF1 (dynein axonemal assembly factor 1)
- LAMP3 (lysosome associated membrane protein 3)
- RNF43 (ring finger protein 43)
- WNT5A (Wnt family member 5A)
- RPGRIP1 (RPGR interacting protein 1)
- EMP3 (epithelial membrane protein 3 (MAM blood group))
- PRSS3 (serine protease 3)
- LAMA3 (laminin subunit alpha 3)
- PTAFR (platelet activating factor receptor)
- CACNA1E (calcium voltage-gated channel subunit alpha1 E)
- PPM1L (protein phosphatase, Mg2+/Mn2+ dependent 1L)
- HHEX (hematopoietically expressed homeobox)
- KCNA1 (potassium voltage-gated channel subfamily A member 1)
- CDH5 (cadherin 5)
- KLF6 (KLF transcription factor 6)
- SOX15 (SRY-box transcription factor 15)
- NDP (norrin cystine knot growth factor NDP)
- RHBDF2 (rhomboid 5 homolog 2)
- PRRT1 (proline rich transmembrane protein 1)
- RBP3 (retinol binding protein 3)
- TAS2R13 (taste 2 receptor member 13)
- DNAI1 (dynein axonemal intermediate chain 1)
- DDR2 (discoidin domain receptor tyrosine kinase 2)
- TMC5 (transmembrane channel like 5)
- CNKSR3 (CNKSR family member 3)
- NANOGP1 (Nanog homeobox pseudogene 1)
- RIMBP2 (RIMS binding protein 2)
- DACT1 (dishevelled binding antagonist of beta catenin 1)
- FOSL2 (FOS like 2, AP-1 transcription factor subunit)
- UGT2B28 (UDP glucuronosyltransferase family 2 member B28)
- CD4 (CD4 molecule)
- NR2F1 (nuclear receptor subfamily 2 group F member 1)
- RDX (radixin)
- FIBIN (fin bud initiation factor homolog)
- EFHC2 (EF-hand domain containing 2)
- TSNAXIP1 (translin associated factor X interacting protein 1)
- CCND2 (cyclin D2)
- IGFBP5 (insulin like growth factor binding protein 5)
- WIPF3 (WAS/WASL interacting protein family member 3)
- STAB2 (stabilin 2)
- FOXF2 (forkhead box F2)
- S100A14 (S100 calcium binding protein A14)
- ACR (acrosin)
- ATP10B (ATPase phospholipid transporting 10B (putative))
- SCNN1G (sodium channel epithelial 1 subunit gamma)
- PRSS3P2 (PRSS3 pseudogene 2)
- CACNA2D4 (calcium voltage-gated channel auxiliary subunit alpha2delta 4)

Study: PMC5109294
